Organism: Rattus norvegicus
Source: Rat Genome Database disease ontology annotations
Evidence codes: ISO sequence orthology

Genes annotated directly (1):
- Itgb4 (integrin subunit beta 4): ISO from CTD PMID:18348258

Disease: Pyloric Atresia
A hereditary autosomal recessive obstruction of the pylorus. Affected fetuses have dilated stomachs and mothers may exhibit POLYHYDRAMNIOS.
Identifier: DOID:9007499
Parent terms: is a gastric outlet obstruction
